microRNA set: TMED2
Species: Homo sapiens
Database: miEAA, NPInter mature

microRNAs (148):
hsa-miR-1-3p, hsa-miR-103a-2-5p, hsa-miR-107, hsa-miR-1179, hsa-miR-1227-3p, hsa-miR-1244, hsa-miR-1257, hsa-miR-125b-2-3p, hsa-miR-126-3p, hsa-miR-1270, hsa-miR-1291, hsa-miR-130a-3p, hsa-miR-1323, hsa-miR-139-3p, hsa-miR-145-3p, hsa-miR-1537-3p, hsa-miR-155-3p, hsa-miR-181a-2-3p, hsa-miR-1827, hsa-miR-183-3p, hsa-miR-186-3p, hsa-miR-1912-3p, hsa-miR-192-3p, hsa-miR-194-5p, hsa-miR-19a-3p,
hsa-miR-19b-1-5p, hsa-miR-19b-2-5p, hsa-miR-203a-3p, hsa-miR-205-3p, hsa-miR-206, hsa-miR-2115-3p, hsa-miR-2116-3p, hsa-miR-216a-3p, hsa-miR-216b-5p, hsa-miR-219a-1-3p, hsa-miR-223-3p, hsa-miR-224-3p, hsa-miR-23a-3p, hsa-miR-23b-3p, hsa-miR-302b-3p, hsa-miR-302d-3p, hsa-miR-3065-3p, hsa-miR-3074-3p, hsa-miR-30a-3p, hsa-miR-30b-3p, hsa-miR-30c-1-3p, hsa-miR-30c-2-3p, hsa-miR-30d-3p, hsa-miR-30e-3p, hsa-miR-3119,
hsa-miR-3122, hsa-miR-3123, hsa-miR-3153, hsa-miR-3163, hsa-miR-3188, hsa-miR-32-3p, hsa-miR-3200-3p, hsa-miR-323a-3p, hsa-miR-330-3p, hsa-miR-340-3p, hsa-miR-34c-3p, hsa-miR-361-3p, hsa-miR-371a-3p, hsa-miR-373-3p, hsa-miR-374a-3p, hsa-miR-376a-3p, hsa-miR-376b-3p, hsa-miR-379-3p, hsa-miR-382-3p, hsa-miR-384, hsa-miR-410-3p, hsa-miR-411-3p, hsa-miR-4252, hsa-miR-4259, hsa-miR-4272,
hsa-miR-4273, hsa-miR-4278, hsa-miR-4282, hsa-miR-4298, hsa-miR-4303, hsa-miR-4310, hsa-miR-450b-3p, hsa-miR-455-3p, hsa-miR-466, hsa-miR-486-3p, hsa-miR-490-3p, hsa-miR-493-3p, hsa-miR-494-3p, hsa-miR-495-3p, hsa-miR-499a-3p, hsa-miR-502-3p, hsa-miR-512-3p, hsa-miR-513a-3p, hsa-miR-513b-5p, hsa-miR-518a-3p, hsa-miR-522-3p, hsa-miR-527, hsa-miR-539-5p, hsa-miR-548a-3p, hsa-miR-548a-5p,
hsa-miR-548b-3p, hsa-miR-548c-3p, hsa-miR-548d-3p, hsa-miR-548e-3p, hsa-miR-548f-3p, hsa-miR-548g-3p, hsa-miR-548h-5p, hsa-miR-548i, hsa-miR-548j-5p, hsa-miR-548k, hsa-miR-548l, hsa-miR-548p, hsa-miR-548w, hsa-miR-548x-3p, hsa-miR-559, hsa-miR-568, hsa-miR-570-3p, hsa-miR-571, hsa-miR-579-3p, hsa-miR-582-3p, hsa-miR-583, hsa-miR-590-3p, hsa-miR-600, hsa-miR-613, hsa-miR-615-3p,
hsa-miR-616-3p, hsa-miR-618, hsa-miR-620, hsa-miR-623, hsa-miR-628-3p, hsa-miR-633, hsa-miR-638, hsa-miR-647, hsa-miR-649, hsa-miR-650, hsa-miR-655-3p, hsa-miR-656-3p, hsa-miR-659-3p, hsa-miR-660-5p, hsa-miR-663b, hsa-miR-664a-3p, hsa-miR-7-1-3p, hsa-miR-7-2-3p, hsa-miR-758-3p, hsa-miR-769-3p, hsa-miR-802, hsa-miR-888-3p, hsa-miR-938
